Phenotype: abolished transposition
Species: Schizosaccharomyces pombe
Database: PomBase single-locus phenotype annotations
Description: A cellular process phenotype observed in the vegetative growth phase of the life cycle in which transposition does not occur.
Identifier: FYPO:0000592
Synonyms: absent transposable element transposition; transposable element transposition abolished; transposition abolished; transposition abolished during vegetative growth
Parent terms: is a abnormal transposition

Genes whose perturbation gives this phenotype (1):
- nup124 (nucleoporin Nup124): nup124-1 (partial_amino_acid_deletion, Not assayed or wild type, cell growth assay) PMID:10409764
